# PMC8368024-41598 2021 96095 MOESM3 ESM.xlsx-Down-regulated cluster-Unnamed 0

Organism: Homo sapiens
Source: Enrichr library Rummagene signatures
Set type: gene sets mined from supplementary tables of open-access papers
Resource: https://rummagene.com/

Labelled down (433):
AAR2, ABAT, ABI3, ACSL5, ACTR2, ADAM19, ADAP2, ADGRE2, ADGRE5, ADRB2, AHNAK, AKAP13, ALDH16A1, ALG2, ANKRD44, ANXA5, AP3M1, APEX2, APH1B, APOL6, ARHGAP1, ARHGAP27, ARID1A, ARID3A, ARMC7,
ARPC1B, ASXL2, ATF6, ATP11A, ATP2B4, AVL9, BAG5, BCL10, BCLAF3, BLOC1S3, BTN2A1, BTN2A2, BTN2A3P, BUD13, C2CD5, C3AR1, CACUL1, CALHM2, CAMK1D, CASP8, CBX1, CCDC71, CCNJL, CCR1, CCR5,
CD180, CD53, CDC42EP2, CEBPD, CELF2, CHD8, CHFR, CHST14, CHST15, CKAP4, CNDP2, CNEP1R1, CNOT10, COPG1, CORO1A, CPNE5, CPVL, CREB3L2, CREB5, CREBRF, CRYBG1, CSF1R, CSF2RB, CSNK1G1, CSTF1,
CSTF2, CTR9, CTSC, CX3CR1, CXCR1, CXCR2, CXCR4, CYB561A3, DAPK1, DCAF7, DDX17, DDX23, DDX28, DENND1B, DEPDC5, DFFB, DGLUCY, DHX35, DHX8, DIAPH1, DIDO1, DISC1, DNAJC27, DNMBP, DOCK11,
DOCK8, DOK3, DOLPP1, DPF2, DSE, DUSP6, DUSP7, DYRK2, E2F3, EDC3, EDEM2, EDRF1, EFL1, ELF1, ELF4, ENPP5, ENTPD1, EXT1, EXTL3, EYA3, F13A1, FADD, FAM117B, FAM120B, FAM217B,
FAM78A, FBXL12, FBXO38, FCRL3, FCRL5, FCRL6, FERMT3, FGD2, FGL2, FKBP11, FMNL3, FNIP2, FOXN2, FRAT1, FUS, GAB3, GBF1, GIMAP5, GIMAP6, GIMAP8, GIT2, GLG1, GLT1D1, GMEB1, GNS,
GPR183, GPR27, GRK3, GRK5, GTF3C2, HDHD5, HIBCH, HMOX2, HPS6, HRH2, HS3ST3B1, HVCN1, IGF2R, IGSF6, IGSF8, IL16, IL18R1, IL1R2, IL21R, INAFM2, INPP4A, INTS5, IRAG1, IRF2BPL, IRF5,
IRF8, ITPKB, ITPRIPL1, JADE2, KATNBL1, KAZN, KCNE1, KCNJ15, KIAA0040, KIF13B, KIF3C, KLF13, KLF4, KLF7, LARP4B, LCLAT1, LDLRAP1, LFNG, LHFPL2, LIX1L, LPXN, LRFN1, LRRC8C, LRRK1, LY75,
LY75-CD302, MAFB, MAML1, MANBA, MAP2K1, MAP3K3, MAP3K5, MAPK1IP1L, MARCHF1, MARCHF7, MCMBP, MED1, MEGF9, MERTK, METTL25B, METTL3, MFAP1, MGA, MGAT2, MGAT5, MICA, MICB, MOGS, MPEG1, MPIG6B,
MPV17, MR1, MS4A7, MTHFR, MTSS1, MX1, MX2, MYD88, MYH9, N4BP1, NAAA, NAGA, NAGK, NCK2, NEDD9, NFKB1, NHSL2, NIBAN1, NOTCH1, NUDT5, NUP188, OAS2, P2RY13, PAFAH2, PAG1,
PARP1, PARP14, PARP4, PCED1B, PDSS2, PIAS1, PIK3CG, PISD, PJA1, PLCG2, PLEKHF1, PLXDC2, POGK, POU2AF1, PPM1M, PPP6R3, PPWD1, PRAG1, PRDM1, PREX1, PRF1, PRR5L, PRRC1, PTCH1, PTGDR,
PTGER2, PTPN9, PWWP2B, RAB29, RAB3D, RAB8A, RAB9A, RAP1GAP2, RAP1GDS1, RARA, RASGEF1B, RBM12, RBM47, RCC2, RCOR1, RCSD1, REM2, RESF1, RFWD3, RGS19, RHOBTB2, RHOH, RIMOC1, RIPK1, RIPOR2,
RNASEL, RNF125, RNF130, RNF216, RPN2, RPS6KA3, RPS6KA4, RUFY1, SAMHD1, SDHC, SEC24D, SEMA4A, SEMA4B, SEMA4C, SEMA4D, SEPTIN9, SERINC3, SERPINB9, SGPL1, SH2B3, SH2D3C, SH3BP5, SHTN1, SIDT1, SIPA1L1,
SIRPA, SLA, SLAMF6, SLAMF7, SLC16A7, SLC1A3, SLC24A4, SLC25A35, SLC30A7, SLC31A2, SLC35A4, SLC35B2, SLC35E3, SLC37A2, SLC38A10, SLC61A1, SLC8A1, SLCO3A1, SLCO4C1, SLFN11, SLFN13, SNTB2, SNX20, SNX27, SOCS1,
SORL1, SP100, SPATA13, SPHK2, SPN, SSH2, STEAP4, STING1, SYK, SYT11, TAF2, TAF8, TAOK3, TBC1D14, TBC1D5, TBC1D9B, TBXAS1, TECPR2, TGFBR2, TGIF2, TK2, TLN1, TLR1, TLR2, TLR8,
TM9SF2, TMBIM6, TMCC3, TMED4, TMEM127, TMEM229B, TMEM260, TMEM43, TNFAIP2, TNFRSF8, TNRC18, TOR1AIP1, TRAF6, TRAM2, TRANK1, TRIM21, TRIM26, TRIM35, TRIM52, TRMO, TSHZ1, TSHZ3, TSPAN14, TTC16, TUBB1,
TUG1, TXLNA, TXNIP, U2AF2, UBASH3B, UBE2L3, UBE2L5, UBXN11, UNC50, UPF1, VCL, VIRMA, WDFY4, WDR1, WDR82, WRAP73, XYLT1, ZBTB40, ZC3H10, ZC3H4, ZC3H7B, ZNF148, ZNF281, ZNF557, ZNF558,
ZNF585A, ZNF585B, ZNF622, ZNF641, ZNF689, ZNF710, ZNF831, ZSWIM6

Study: PMC8368024
